Kinase: STK38L (serine/threonine kinase 38 like)
Species: Homo sapiens
Database: KEA3, STRING.bind library
Content: physical partners from STRING

Interacting proteins (17):
- CDC42 (cell division cycle 42)
- FKBP2 (FKBP prolyl isomerase 2)
- FRY (FRY microtubule binding protein)
- FRYL (FRY like transcription coactivator)
- MOB1A (MOB kinase activator 1A)
- MOB1B (MOB kinase activator 1B)
- MOB2 (MOB kinase activator 2)
- MOB3A (MOB kinase activator 3A)
- MOB3B (MOB kinase activator 3B)
- MOB3C (MOB kinase activator 3C)
- RAC1 (Rac family small GTPase 1)
- RAC2 (Rac family small GTPase 2)
- RAC3 (Rac family small GTPase 3)
- RHOA (ras homolog family member A)
- RHOB (ras homolog family member B)
- RHOC (ras homolog family member C)
- S100B (S100 calcium binding protein B)
